Set: bringing
Species: Homo sapiens
Database: Harmonizome dataset GeneRIF Biological Term Annotations
Set type: biological term
Association: gene-biological term associations from literature-supported statements describing functions of genes
Measurement: association by literature curation

Genes (25):
- APOE (apolipoprotein E)
- PTH1R (parathyroid hormone 1 receptor)
- APOBEC3G (apolipoprotein B mRNA editing enzyme catalytic subunit 3G)
- AGTR1 (angiotensin II receptor type 1)
- CHGB (chromogranin B)
- RB1 (RB transcriptional corepressor 1)
- CIB1 (calcium and integrin binding 1)
- ZFYVE16 (zinc finger FYVE-type containing 16)
- SOD1 (superoxide dismutase 1)
- TSG101 (tumor susceptibility 101)
- ITGB3 (integrin subunit beta 3)
- ITGA2B (integrin subunit alpha 2b)
- MAVS (mitochondrial antiviral signaling protein)
- GIT1 (GIT ArfGAP 1)
- ARRB2 (arrestin beta 2)
- ACTR2 (actin related protein 2)
- CHGA (chromogranin A)
- MAPK10 (mitogen-activated protein kinase 10)
- PRKAA2 (protein kinase AMP-activated catalytic subunit alpha 2)
- LIN7B (lin-7 cell polarity scaffold B)
- ITSN1 (intersectin 1)
- ACTR3 (actin related protein 3)
- NHERF1 (NHERF family PDZ scaffold protein 1)
- NLRP3 (NLR family pyrin domain containing 3)
- KDM3A (lysine demethylase 3A)
